# MIXL1 (Mix paired-like homeobox)

Organism: Homo sapiens
Source: ChEA3 tissue library, heart
Content: genes co-expressed with the factor in samples of this tissue

Co-expressed genes (300):
CER1, EVX1, DLL3, DKK4, MSGN1, TNS4, WNT3A, TBX6, TBXT, FGF17, NTS, SHISAL2B, NOTUM, HMX1, SP5, MESP2, MEPE, LZTS1, GSC, HPDL, MESP1, GAL, GAPDHP37, GRP, GLIPR1L1,
TMPRSS11E, GAPDHP46, LHX1, CDX4, RIPPLY2, EOMES, KCNF1, MIR9-1HG, CHGA, GAPDHP44, ARHGAP40, TAGLN3, WNT8A, FZD10, MMP9, SNAI1, SPATA16, GAPDHP63, RP11-44N17.1, CTD-2311M21.2, PYDC1, DLX2, SFN, GAPDHP29, BARX1,
KRT16P1, ZIC2, CYP26A1, CDX1, NUDT15, DRD5, PRR23D1, RFPL2, KCNK17, ADRA2C, OR52A1, LGALS7B, TUBB2B, CA2, CNGA4, ZAP70, LLNLF-173C4.2, EBI3, SLC32A1, PDE6G, FGF4, CAPG, TRBC2, SOX14, KRT16P3,
TUBB2A, TCF7, C1orf94, BCL2L12, MAGEB17, GRM4, RPSAP53, APLNR, KRT16P2, RRP9, UPP1, HLA-G, CRYBB1, SEMG1, CD1D, AC019097.7, PLAU, VGF, HSPA8P8, AC018738.2, RP11-147K6.2, TUBB3, CTB-147C22.3, ETV4, PTPRN,
CNTFR, RTBDN, CDC20P1, SMIM24, CDX2, MMP13, NECAB2, HMGA1, KIF21B, ADGRB1, GARIN1B, LIMD2, SNCB, SYT5, KCNG1, PKM, LSR, PPP2R2C, CLMB, RBP1, LTB, GNG4, SPANXC, UBE2SP2, RP4-765C7.2,
GAPDHP65, PLSCR2, TMEM132D, F2RL1, MATN4, ZNF165, GBX2, TLX3, PALM3, SP7, STMN4, PKP3, RPL5P8, SOCS1, PRELID1P1, RP11-34P13.15, KCNQ2, SUSD3, HMGA1P1, MSX1, CDC20, ENTPD2, RPL29P2, AADACL3, DPEP3,
EMX1, KRT75, RAX, RPSAP11, PYCARD, PRR23D2, PAEP, CHRNA9, TUBB8P6, ST14, CTC-458A3.1, GALE, EEF1A1P17, MAB21L4, FSCN1, KLC3, GMPSP1, EPHA1, RPL17P20, TUBB2BP1, C7orf57, GABRD, VRTN, RAB38, TUBB8B,
NODAL, GPR143, RPL8, LPO, OCIAD2, POU2F3, CD164L2, CRMP1, GALNT14, INA, CLDN7, FKBP1B, RP11-543B16.2, CLDN3, GJB3, KREMEN2, PGK1P2, UNC5A, RPL3P2, CORO2A, GH2, ALYREF, PKMYT1, PPIAP31, GRIK4,
NCAN, C19orf84, LLNLF-176F2.1, ENO2, SPANXD, FABP5P1, ZFP42, RP11-169K16.8, SLC7A10, EPHX3, CRYGD, ABRACL, GDAP1L1, PSRC1, CTA-351J1.1, AC007365.4, BSCL2, RP1-228H13.1, FBL, SOX15, RPL10L, SPINT1, TEDC2, DRC7, RP11-166J22.1,
PRSS8, CLDN6, PADI3, GAPDHP51, RTN4R, RCE1, SSC4D, TTC9, EEF1A1P34, ZNF581, RPS4XP19, RP11-371A22.1, DUSP5, NUDT1, HCRTR2, RP11-538P18.1, LRRC3, ACTG1, B3GAT1, MTFP1, TAC1, PPP1R17, RP11-104D3.2, RESP18, ORAI1,
SNRPB, RPS2, LCK, LYPLA2, RPL8P2, UNC93B6, CTB-102L5.4, STX3, CKMT1A, ANO9, RPS6KA1, GAD1, CDC42BPG, UBE2C, RNASEH2A, MROH3P, LY6G6D, NPM1P9, AC079250.1, LYPD3, KB-1683C8.1, FBXO2, RPL7AP66, ANKRD33, ENO1,
EEF1GP1, L1CAM, RAB25, SH2D3A, C11orf98, RP11-356M20.1, SPANXB1, BAIAP3, ATP8B3, NGEF, SNRPEP2, SLC25A22, CKMT1B, ELMO3, PYY, RPSAP49, LMTK3, CDA, KDF1, LRRC8A, RP11-126D17.1, SNRPA, SEPHS1, PRKCZ, AF165138.7
